GOBP_NEGATIVE_REGULATION_OF_STEROID_BIOSYNTHETIC_PROCESS
Homo sapiens, MSigDB 2026.2.Hs, GO biological process

negative regulation of steroid biosynthetic process

Exact source: GO:0010894

Members (28):
MIR33A, GGCX, BMP2, DKKL1, WNT4, FANCD2OS, APOE, MIR342, MIR548P, FGF19, PROX1, INSIG1, BMP5, MIR185, MIR30C1, SNAI2, MIR98, ERLIN1, MARCHF6, NR0B1, NFKB1, GFI1, SNAI1, REST, ERLIN2,
CHLSN, DKK3, SCAP
